# GUGUAAG

Organism: Sus scrofa
Source: miEAA, miRBase Seed family mature

microRNAs (1):
ssc-miR-9815-3p
